# IRF8 (interferon regulatory factor 8)

Organism: Homo sapiens
Source: ChEA3 tissue library, brain
Content: genes co-expressed with the factor in samples of this tissue

Co-expressed genes (300):
PLEK, NKG7, LYZ, MPO, RETN, HNRNPRP2, RNASE6, UBE2CP1, OR7E62P, NCF4, SPI1, RP11-81M19.1, NLRC4, ITGAM, CFAP53P1, PRTN3, EIF5P2, NPIPB11, RP11-314N13.10, HLA-G, CYBB, C3AR1, MNDA, FTH1P5, FTH1P2,
CD53, GNAI2P1, TARS2P1, PARVG, AP000593.5, PFN1P10, RP11-396C23.3, RP11-451J24.1, CD3D, LGMNP1, ACTR3P3, SNRPCP15, P2RY10, RP11-481K9.4, RP11-804M7.2, LCP1, RP11-1036E20.7, EIF1P4, RP3-432I18.1, RP11-416L21.2, SNRPCP8, SAR1AP1, RP11-815J4.5, FTMT, RP11-543B16.2,
UBBP1, PRR13P4, LIPJ, HLA-K, RP11-136G2.1, ACTBL2, DOCK2, CYCSP48, PIK3R5, B3GNT2P1, CFL1P4, ACTG1P21, RP11-344H11.5, AC079305.5, RP11-305L7.5, COX6CP10, PFN1P11, RP11-549B18.3, COX6CP16, POTEKP, CCL17, IGHM, P2RY2, SHC1P1, SDC4P,
LAPTM5, RP11-385M4.2, COX5BP1, AP1B1P2, SNAP23P1, CSF1R, RP11-514O12.4, RP11-77P16.1, CCNQP2, CCNQP1, RP11-249C24.12, UBBP3, IGLV1-44, IGLC2, CCR5, GAPDHP29, RP4-744I24.4, KB-1205A7.1, CD86, BATF, PGAM1P2, RP11-361A23.3, AC079112.1, RP11-76H14.5, SDHDP2,
HCK, CCNQP3, IGKV2-30, RP11-467L13.4, RP11-716A19.3, RP3-400B16.2, RP11-958J22.2, AC104389.32, SUMO1P1, SLC31A1P1, UBE2WP1, AC092573.2, LA16C-3G11.7, RP11-147K6.2, PTP4A1P2, RP11-241F15.9, RP11-322A17.1, SIGLEC17P, RP11-467N20.7, ATP5PBP7, AC005795.1, CAP1P2, RP4-580O19.2, IGHV4-4, ARL6IP1P1,
RP11-177C12.4, GPX1P1, HCLS1, RP11-452K20.1, HINT1P2, PEBP1P3, PSAT1P2, NECAP1P1, SLC25A5P8, POTEJ, GAPDHP44, IGLC3, RP11-30K9.7, RP11-804H8.5, TRBC1, RP4-654C18.1, FABP5P3, RP11-615I2.3, CXCR3, CNN2P10, MT1P3, SAA2, CCL22, SLC25A5P5, CLIC1P1,
ALDH7A1P3, ALDOAP2, RP11-219G17.6, TECRP2, TUBB4BP7, RP11-109P14.8, IGKV3-11, DYNLL1P3, IGHJ6, IGLV2-11, AIF1, ALDOAP1, CD2, PKMP2, RP11-126D17.1, RP11-365O16.1, RPL38P4, AC006445.6, RAP1BP1, ATP5F1BP1, ATP5MC1P6, TUBB1P1, CTC-448F2.3, CTD-2060F24.1, TUBB8P6,
IGLV1-47, FTLP16, CSRNP1, GAPDHP63, S100Z, MRPL2P1, APBB1IP, RP3-426I6.2, NOD2, DAZAP2P1, EBI3, CTD-2533K21.1, RP13-313G19.2, CD1D, RP11-555H23.1, PPIAP22, RP6-29D12.3, CYCSP27, RP11-471J7.1, FTH1P16, HK3, BTF3P7, AC000077.2, PLN, PKLR,
RP11-59O2.1, RP11-641C17.1, RP11-672L10.5, IGKV1-16, RP11-166J22.1, RP11-440K22.1, HPRT1P3, TUBB8P9, PSMD8P1, TRAV3, HSPA8P14, CTA-714B7.4, MRC1, RP4-803A2.1, RP11-286H14.4, PFN1P1, CYP4F9P, RPL7P5, RPS15AP9, AC009474.1, AC113404.1, PKMP4, RP11-92C4.4, HPRT1P2, RP3-406A7.1,
AC099535.4, RP4-631H13.6, FCF1P4, IL10RA, IFNG, UBE2Q2P9, RP11-686D22.3, AC111200.7, RP11-480I12.2, MTHFD2P3, RP5-837J1.1, RAB3IL1, DPP3P1, VTI1BP3, IGHA1, RP11-253I19.4, IGLV2-14, AC114737.3, RP11-385M4.3, YWHABP1, CSF3R, TYROBP, PTTG1P1, EIF4A1P10, TMED10P1,
CTSH, RP11-60C6.8, HMGB1P12, SASH3, C1DP2, ATP6V1E1P1, BTF3P9, IGLV3-1, GAPDHP51, RP11-392C20.1, PEBP1P2, ARHGDIB, THAP12P6, AC083862.6, AC021021.1, RP5-1158E12.2, RP11-329A14.2, GMFBP1, RP11-344L21.1, BTK, PRKAR1AP1, VWA8P1, EIF4A1P6, WDFY4, UBBP4,
NUCLEOLINP2, CHCHD3P1, P2RX1, CTD-2501O3.2, CYP4F23P, RHBDF1P1, RPL35P5, HLA-N, TOMM20P2, CCT4P1, CTSA, NUTF2P3, RP11-82H13.2, BMI1P1, MRM3P2, SELENOP, CTB-1I21.2, CD5L, AC114755.4, S100A9, OSTF1, PIK3CG, RPL17P51, RP1-101G11.2, NUS1P4
